ZNF83 (zinc finger protein 83)
Homo sapiens, ChEA3 tissue library, fibroblast

Content: genes co-expressed with the factor in samples of this tissue

Co-expressed genes (300):
RP11-224O19.4, SEPTIN14P21, RP4-654C18.1, RP11-243J16.8, EEF1B2P8, RPL35P6, ZBTB35, RP11-1396O13.2, DTWD1, ZNF667, IGSF6, HNRNPA1P5, RP11-697N18.3, PRKY, PRDM15, RSRP1, ZNF528, CARD8, EID3, RP11-608O8.2, RNF19A, TSLIG3C, ZNF26, HINFP, CAB39P1,
RPS6KA5, GNRHR2, RP11-111M22.2, CA5A, CFAP69, MYLK3, ZNF383, RP11-271K11.6, HTN1, FAM227A, C12orf76, ST13P4, LPIN1, RP11-182J1.11, RP13-483F6.2, LRCH3, SPATA17, ELMOD3, TMEM89, LAT, MTCYBP2, KLRD1, ZNF506, ZNF397, EPB41L4A,
FAM221A, ZBTB25, RP11-241J12.1, MTO1, ZNF713, TMEM213, GCNT3, MORN3, PIGFP2, MOGAT3, LIPH, RP11-749H20.3, C2orf81, EFCAB11, RP11-307A17.2, ZDHHC15, RILPL1, FBXL18, DNASE1, SPIRE2, FCAR, SLX4IP, NOS2P3, HNRNPA1P54, CYCSP10,
ENPP7P3, XKR4, IKZF3, RYR3, PTAFR, NIT1, HAMP, RP11-177A2.5, CTD-2521M24.4, RP11-153M7.3, CCDC122, AP006285.1, AP006285.2, RBM22P2, MCF2L2, ZNF320, SPN, ZC3H12D, PCDHA4, PIAS2, PPP5D1P, ZNF419, PRRG4, ZIM3, SAG,
UNC80, ZNF891, KLHL33, ZNF785, VN1R82P, METTL2A, CD226, CLK1, ABHD1, PDZD7, NCMAP, LRRC37BP1, RP11-44D5.1, ADAM32, CDIN1, BTBD7P1, GPALPP1, RPS2P44, ZNF471, SRGAP1, U2AF1L4, SLC35A3, IL5RA, STMND1, CLEC7A,
RBM43, RP11-757C15.4, INTU, CHST6, FFAR2, MDS2, ZNF239, AC008072.1, SLC60A1, RP11-169L17.3, ZNG1C, RSKR, MSANTD1, RP13-150K15.1, PDE6A, ABHD18, C4orf36, ZNF169, PLEKHM1P1, MPV17L, ST18, POLN, PCDHB1, DMAC2L, ZNG1E,
CNR2, TMEM145, LPO, PLEKHA3, NKAP, EYS, MDM4, TRAPPC3L, DR1, HLA-DQA1, COL28A1, TMEM68, PUS10, DDX50P1, RABGAP1L, AC110926.4, REXO1L1P, RP11-529G21.3, AKIRIN1P1, NEIL1, SYTL1, AL023806.1, USP47, MYH7B, KYNU,
CATSPERG, TRAPPC2, ASPA, TMEM144, RP11-124D2.7, ZNF431, CCDC144BP, TAF1L, RUFY2, ZNF570, CCDC125, MMS22L, ZNF549, ZNF268, ATP1A4, PRKAB1, LLNLF-187D8.1, ZNF793, METTL2B, CRPPA, CACNA1D, OPHN1, HOMER2, AP002962.1, TNFRSF25,
TREML3P, PRRT3, SLC27A5, KCNB1, ZNF556, INO80C, HERC2P5, AKR1B15, NIBAN3, CCR4, CTD-2576D5.2, STAG3L5P, GYG2P1, FBXL20, ARHGAP15, HERC2P8, SHOX, ZGRF1, KCNMB1, C5AR1, TIPE1, ATP10B, PPP1R12BP2, ONECUT3, CCDC144A,
PTCHD1, ATXN7, ZFP14, CD84, PDE6B, MACC1, ZNF546, RP11-154D6.2, RP11-224O19.5, RNFT2, ZNF100, RP11-102M11.1, NAIP, PDE11A, SIGLEC11, TRIM72, ZNF37BP, HIF3A, AF224669.3, TRBV26OR9-2, GPATCH2L, TTC39C, EFCAB6, SERPINA10, ZNF587,
RP11-38O23.4, STRIP2, MAP3K13, AC000367.1, ZNF527, OPRD1, ASB3, ZBTB8B, ALDH1L1, C17orf75, ZNF445, GDPGP1, ERCC4, RP11-229P13.2, SH2D3A, WHAMMP3, L2HGDH, ARGLU1, CTC-281F24.3, AC008834.2, ZNF333, NEK5, TMEM266, SLC29A4, PER2,
ZNF529, GALR1, SLC36A2, TOGARAM2, BDH1, METTL21A, MARVELD3, PGBD4, ZNF345, FAM228B, TRIM73, RBFOX3, RAD51C, EEF1B2P3, ANKS1B, SLITRK5, SFXN2, SLC52A1, TUBB8P2, IFT81, B4GALNT2, ASB18, HNRNPA1P40, BGLAP, KIR3DX1
